tongue squamous cell carcinoma
Mus musculus, Alliance of Genome Resources disease annotations

A head and neck squamous cell carcinoma that is located in the tongue.

Identifier: DOID:0050865
Synonyms: SCCT
Parent terms: is a head and neck squamous cell carcinoma; is a tongue cancer
Evidence codes: IEA electronic annotation

Associated genes (43):
- Ada (adenosine deaminase): marker via orthology, IEA based on ADA (Hsa)
- Adipoq (adiponectin, C1Q and collagen domain containing): marker via orthology, IEA based on ADIPOQ (Hsa)
- Bcl2 (B cell leukemia/lymphoma 2): marker via orthology, IEA based on BCL2 (Hsa)
- Birc2 (baculoviral IAP repeat-containing 2): marker via orthology, IEA based on BIRC2 (Hsa)
- Brinp3 (bone morphogenetic protein/retinoic acid inducible neural specific 3): marker via orthology, IEA based on BRINP3 (Hsa)
- Cav2 (caveolin 2): marker via orthology, IEA based on CAV2 (Hsa)
- Ccnd1 (cyclin D1): marker via orthology, IEA based on CCND1 (Hsa)
- Cdkn1a (cyclin dependent kinase inhibitor 1A): marker via orthology, IEA based on CDKN1A (Hsa)
- Erbb3 (erb-b2 receptor tyrosine kinase 3): marker via orthology, IEA based on ERBB3 (Hsa)
- Erbb4 (erb-b2 receptor tyrosine kinase 4): marker via orthology, IEA based on ERBB4 (Hsa)
- Fancb (Fanconi anemia, complementation group B): marker via orthology, IEA based on FANCB (Hsa)
- Fancc (Fanconi anemia, complementation group C): marker via orthology, IEA based on FANCC (Hsa)
- Fancf (Fanconi anemia, complementation group F): marker via orthology, IEA based on FANCF (Hsa)
- Fancg (Fanconi anemia, complementation group G): marker via orthology, IEA based on FANCG (Hsa)
- Fanci (Fanconi anemia, complementation group I): marker via orthology, IEA based on FANCI (Hsa)
- Fancl (Fanconi anemia, complementation group L): marker via orthology, IEA based on FANCL (Hsa)
- Fancm (Fanconi anemia, complementation group M): marker via orthology, IEA based on FANCM (Hsa)
- Fos (Fos proto-oncogene, AP-1 transcription factor subunit): marker via orthology, IEA based on FOS (Hsa)
- Fosb (Fos B proto-oncogene, AP-1 transcription factor subunit): marker via orthology, IEA based on FOSB (Hsa)
- Fosl1 (fos-like antigen 1): marker via orthology, IEA based on FOSL1 (Hsa)
- Fosl2 (fos-like antigen 2): marker via orthology, IEA based on FOSL2 (Hsa)
- Fubp1 (far upstream element (FUSE) binding protein 1): marker via orthology, IEA based on FUBP1 (Hsa)
- Gja1 (gap junction protein, alpha 1): marker via orthology, IEA based on Gja1 (Rno)
- Hgf (hepatocyte growth factor): marker via orthology, IEA based on HGF (Hsa)
- Ifng (interferon gamma): marker via orthology, IEA based on Ifng (Rno)
- Il10 (interleukin 10): marker via orthology, IEA based on Il10 (Rno)
- Il1rl1 (interleukin 1 receptor-like 1): marker via orthology, IEA based on IL1RL1 (Hsa)
- Il2 (interleukin 2): marker via orthology, IEA based on Il2 (Rno)
- Il33 (interleukin 33): marker via orthology, IEA based on IL33 (Hsa)
- Jak3 (Janus kinase 3): marker via orthology, IEA based on Jak3 (Rno)
- Jun (Jun proto-oncogene, AP-1 transcription factor subunit): marker via orthology, IEA based on JUN (Hsa)
- Junb (jun B proto-oncogene, AP-1 transcription factor subunit): marker via orthology, IEA based on JUNB (Hsa)
- Jund (jun D proto-oncogene, AP-1 transcription factor subunit): marker via orthology, IEA based on JUND (Hsa)
- Map2k4 (mitogen-activated protein kinase kinase 4): marker via orthology, IEA based on MAP2K4 (Hsa)
- Met (met proto-oncogene, receptor tyrosine kinase): marker via orthology, IEA based on MET (Hsa)
- Mmp9 (matrix metallopeptidase 9): marker via orthology, IEA based on MMP9 (Hsa)
- Mtus1 (mitochondrial tumor suppressor 1): marker via orthology, IEA based on MTUS1 (Hsa)
- Slc1a5 (solute carrier family 1 (neutral amino acid transporter), member 5): marker via orthology, IEA based on SLC1A5 (Hsa)
- Slc3a2 (solute carrier family 3 (activators of dibasic and neutral amino acid transport), member 2): marker via orthology, IEA based on SLC3A2 (Hsa)
- Slc7a11 (solute carrier family 7 (cationic amino acid transporter, y+ system), member 11): marker via orthology, IEA based on SLC7A11 (Hsa)
- Slc7a5 (solute carrier family 7 (cationic amino acid transporter, y+ system), member 5): marker via orthology, IEA based on SLC7A5 (Hsa)
- Sox2 (SRY (sex determining region Y)-box 2): marker via orthology, IEA based on SOX2 (Hsa)
- Trp53 (transformation related protein 53): marker via orthology, IEA based on Tp53 (Rno)
